POLDIP2 (Homo sapiens): relations recorded in MSigDB transcription factor motif sets

POLDIP2 has its expression controlled by ELK1; SP1; SREBF1; TCF3.